Organism: Homo sapiens
Source: DISEASES (Jensen lab), knowledge channel; confidence from 1 to 5

Genes annotated directly (1):
- LBR (lamin B receptor): confidence 5, MedlinePlus

Term: Greenberg dysplasia
An inherited metabolic disorder characterized by a defect in cholesterol biosynthesis resulting in fetal hydrops, severe shortening of all long bones with a moth-eaten radiographic appearance, platyspondyly, disorganization of chondroosseous calcification, and ectopic ossification centers that has material basis in homozygous or compound heterozygous mutation in LBR on chromosome 1q42.12.
Identifier: DOID:0111588
Synonyms: autosomal recessive lethal chondrodystrophy with congenital hydrops; GRBGD; Greenberg Skeletal Dysplasia; HEM Dysplasia; HEM skeletal dysplasia; hydropic chondrodystrophy and prenatally lethal type
Parent terms: is a autosomal recessive disease; is a calcinosis; is a osteochondrodysplasia; is a inherited metabolic disorder; is a Hydrops Fetalis
